Global developmental delay-bilateral cataract-cerebellar atrophy-movement disorder syndrome
Homo sapiens, Orphanet rare diseases and associated genes

Identifier: ORPHA:726677
Parent terms: is a Syndrome with a cerebellar malformation as a major feature; is a Multiple congenital anomalies/dysmorphic syndrome-intellectual disability; is a Genetic syndrome with a cerebellar malformation as a major feature; is a Genetic multiple congenital anomalies/dysmorphic syndrome-intellectual disability; is a Syndromic genetic cataract

Associated genes (1):
- MED27 (mediator complex subunit 27): disease-causing germline mutation(s), PMID:33443317
